vascular associated smooth muscle cell proliferation
Rattus norvegicus, Gene Ontology annotations

The multiplication or reproduction of vascular smooth muscle cells, resulting in the expansion of a cell population. A vascular smooth muscle cell is a non-striated, elongated, spindle-shaped cell found lining the blood vessels.

Identifier: GO:1990874
Synonyms: vascular smooth muscle cell proliferation; VSMC proliferation
Parent terms: is a smooth muscle cell proliferation
Aspect: biological process
Evidence codes: IEP expression pattern; IMP mutant phenotype; ISO sequence orthology

Genes annotated directly (8):
- Pcsk5 (proprotein convertase subtilisin/kexin type 5): involved in, IEP PMID:11181735
- Ddit3 (DNA-damage inducible transcript 3): involved in, ISO
- Mir504 (microRNA 504): acts upstream of or within positive effect, ISO
- Prnp (prion protein): involved in, IMP PMID:39745013
- Enpp1 (ectonucleotide pyrophosphatase/phosphodiesterase 1): involved in, ISO
- Kcnn4 (potassium calcium-activated channel subfamily N member 4): involved in, IEP PMID:21463632
- Poldip2 (DNA polymerase delta interacting protein 2): involved in, IMP PMID:30237457
- Spon2 (spondin 2): involved in, IMP PMID:25751394
